GO term: glutathione synthase activity
Species: Caenorhabditis elegans
Database: Gene Ontology annotations
Description: Catalysis of the reaction: L-gamma-glutamyl-L-cysteine + ATP + glycine = ADP + glutathione + 2 H+ + phosphate.
Identifier: GO:0004363
Parent terms: is a acid-amino acid ligase activity; is a non-ribosomal peptide synthetase activity
Aspect: molecular function
Evidence codes: IBA biological aspect of ancestor; IEA electronic annotation

Genes annotated directly (1):
- gss-1 (Glutathione synthetase): enables, IEA; IBA
